autosomal recessive intellectual developmental disorder 37
Danio rerio, Alliance of Genome Resources disease annotations

An autosomal recessive intellectual developmental disorder that has material basis in homozygous mutation in the ANK3 gene on chromosome 10q21.

Identifier: DOID:0081202
Synonyms: ANK3-RELATED CONDITION; INTELLECTUAL DISABILITY-HYPOTONIA-SPASTICITY-SLEEP DISORDER SYNDROME; mental retardation, autosomal recessive 37; MRT37
Parent terms: is a autosomal recessive intellectual developmental disorder
Evidence codes: IEA electronic annotation

Associated genes (2):
- ank3a (ankyrin 3a): implicated via orthology, IEA based on ANK3 (Hsa)
- ank3b (ankyrin 3b): implicated via orthology, IEA based on ANK3 (Hsa)
